# Elective mutism

Organism: Homo sapiens
Source: Enrichr library Rare Diseases GeneRIF ARCHS4 Predictions
Set type: genes associated with a disease
Resource: https://www.ncbi.nlm.nih.gov/gene/about-generif

Genes (200):
NCAM1, SCN2B, PIANP, CHRM1, KCNA2, NRXN2, ADGRB2, ATP2B2, HAPLN4, STX1A, EPB41L1, APBA1, CDK5R2, SLC22A17, DNAJC6, FBXL16, FAIM2, CALY, PDZD4, SCN2A, PPP2R2C, SYP, SYT1, CLSTN3, TMOD2,
PLEKHB1, BSN, SNCB, GDI1, NFASC, CHN1, SYNPR, SLC6A1, JPH4, SLC17A7, SULT4A1, NSG2, CAMK2B, B3GAT1, CPLX1, ASPNAT, SCAMP5, PPFIA3, OPCML, KCNC1, VAMP2, SNPH, DOCK3, ATCAY, TMEM59L,
GABRG2, MAPK8IP1, RAB3A, TUBB4A, CABP1, SLC1A2, SEPTIN4, NDFIP1, RP5-1187M17.10, NYAP1, SYT11, SNAP25, SV2A, CADM2, NRGN, TMEM130, FAM163B, PNMA8B, YWHAG, CEND1, PHYHIP, CLIP3, CADM3, KNDC1, GAS7,
CPLX2, CCK, ZNF365, VSNL1, AGAP2, NGEF, KCNJ4, CNTNAP1, PCDHGC5, CELF3, MAP1A, SRCIN1, UNC13A, HPCA, KCNS1, THRA, PAQR6, CA11, YWHAH, ARNT2, GABBR1, RUNDC3A, TSPAN7, NMNAT2, TMEM151A,
LGI3, PRRT2, ADAM11, ENC1, SYN2, CALM3, PPFIA4, SYN1, NCDN, RIMS3, TPPP, DLGAP1, SLC6A17, KCNT1, KIF1A, TMEM151B, STXBP1, HPCAL4, BRSK2, MAP2, STMN3, GALNT17, RBFOX1, GRIN1, NPTXR,
LYNX1, SLC12A5, DIRAS2, STX1B, RBFOX3, PREPL, ADCY1, APBB1, CPNE6, DNM1, ATP1B2, ATP2B3, CA10, RPH3A, NCS1, GABRA1, PRKAR1B, MAST1, AK5, KIF5A, SEPTIN5, KCNQ2, RAPGEF4, SPTBN4, KCNJ9,
HCN2, MAPRE3, RAB6B, KIF3C, CACNG7, CAMK2N1, RTN1, UNC5A, CAMKK2, PACSIN1, MTURN, SYNGR1, PTPN5, GRIN2A, NDRG2, DIRAS1, NAPB, SLC8A2, APBA2, SEPTIN3, PHF24, GNAO1, IDS, ENO2, PITPNM3,
SEZ6L2, CASKIN1, CALM1, JPH3, SV2B, BRSK1, APLP1, CAMK2A, FAM131B, SNAP91, NDRG4, KCNH3, DLG4, IQSEC3, CHD5, GABRD, RASGRF1, KIAA0513, PSD, MAPK8IP2, OLFM1, SLC6A7, GABBR2, ARHGEF4, LMTK3
